Organism: Mus musculus (genes given as human orthologs)
Source: Harmonizome dataset MPO Gene-Phenotype Associations
Set type: phenotype
Association: gene-phenotype associations from phenotyping studies of knockout mice
Measurement: association by various assays depending on phenotype

Genes (230):
ABCA5 ABL1 ACADM ACADVL ACKR3 ACTC1 ACVRL1 ADAM17 ADGRG6 ADM AGTR2 AKAP12 AKAP13 AKT1 ALDH1A2 ANGPT1 ANKRD17 ARID1A ASL ATE1 BAG3 BAZ1B BCAR1 BCL6 BIN1
BMP10 BTAF1 CACNA1C CACNA1H CALR CASP8 CASQ2 CAV1 CAV3 CDH2 CDKN1B CFLAR CHD2 CLU CPAP CSNK2A1 CSRP2 CSRP3 CTNNA3 CXADR CYBB CYP11B1 DES DLL4 DMD
DNAH11 DNM1L DTNA EFNB2 EGLN1 EMD EP300 EPHB4 EPO ERBB2 ERBB3 ERBB4 ESR2 FADD FES FGF16 FGFR1 FGFR2 FHOD3 FKBP1A FOXH1 FOXM1 FOXO1 FXR1 GAA
GATA4 GATA5 GJA1 GJC1 GRK2 GYS1 HADHB HAND1 HAND2 HAS2 HBEGF HDAC2 HEXIM1 HEY2 HHEX HIF1A HIF3A HOPX HSD17B7 HTR2B IDUA IER3 IGHMBP2 ITGAV ITPA
JARID2 JMJD6 JPH2 JUP KDM6A KIFAP3 KLF15 KRAS LAMA4 LARGE1 LATS2 LEP LEPR LMNA LTBP4 MAP1S MAP2K5 MAP3K3 MAP3K7 MAPK14 MAPK7 MARVELD2 MECOM MED1 MED24
MED30 MEF2C MEGF8 MEN1 MEST MFSD8 MOSPD3 MPZL3 MRTFA MT-CO1 MYBPC3 MYCN MYH10 MYH6 MYL2 MYL7 MYLK3 MYO18B MYOZ2 NACA NCOA6 NEK6 NFAT5 NGF NKX2-5
NODAL NOTCH1 NOTCH2 NPPB NPRL3 NR2F2 NRG1 NTF3 OVOL2 PDCD10 PDLIM3 PDPN PEPD PHIP PIK3CG PKD1 PKP2 PLA2G4A PLEC PNPLA2 POLG POR PPARA PPARG PTCD2
PTPN11 PTPRB PTPRJ RAF1 RB1CC1 RBM20 RBP4 RBPJ RPS6KA2 RXRA RYR2 SCN5A SCN8A SGCA SGPL1 SH3PXD2B SHC1 SIRT7 SLC6A6 SLC8A1 SMAD7 SMYD1 SOD2 SOS1 SPTBN1
TAB1 TEAD1 TEK TERC TGFB2 TGFBR3 TK2 TMEM100 TMOD1 TNNI3 TNNT2 TREX1 TRIM54 TRPM2 TTN TXNRD2 UBE4B UBP1 VAV2 VAV3 VCL VEGFA VPS54 WASF2 WNK1
XBP1 XIRP1 XIRP2 YWHAE ZFP36L1

Gene set: abnormal cardiac muscle tissue morphology
any structural anomaly of the involuntary muscle comprising the myocardium of the heart and the walls of the pulmonary veins and superior vena cava; cardiac muscle is striated and multinucleate, and the cardiomyocytes branch and are joined to one another via intercalated discs (Mammalian Phenotype Ontology, MP_0010630)
Link: http://www.informatics.jax.org/searches/Phat.cgi?id=MP:0010630
